Relations of Homo sapiens OSBPL9 in curated interaction databases, through Pathway Commons

OSBPL9 interacts with ACE2 (BioGRID) [PMID 34709727]; ALG3 (IntAct) [PMID 29547901]; ATG2A (IntAct) [PMID 31412244]; BLOC1S2 (IntAct/BioGRID) [PMID 19615732]; BORCS6 (BioGRID) [PMID 34079125]; CALM1 (BioGRID) [PMID 33961781]; CALM2 (BioGRID) [PMID 33961781]; CALM3 (BioGRID) [PMID 33961781]; CANX (IntAct/BioGRID) [PMID 29568061]; CCNF (BioGRID) [PMID 36114006]; CEP192 (IntAct) [PMID 35709258]; CFAP36 (IntAct/BioGRID) [PMID 28514442, 33961781]; CFTR (IntAct) [PMID 36012204]; CHMP4B (IntAct/BioGRID) [PMID 26496610]; CKAP4 (BioGRID) [PMID 34079125]; COPE (BioGRID) [PMID 26344197]; CYP1A1 (IntAct/BioGRID) [PMID 26186194, 28514442, 33961781]; DNAJA1 (IntAct/BioGRID) [PMID 26186194, 28514442, 33961781]; DTNBP1 (IntAct/BioGRID) [PMID 19615732]; ELOVL5 (BioGRID) [PMID 34079125]; FBXO32 (BioGRID) [PMID 33462405]; FGFR1 (IntAct/BioGRID) [PMID 35384245]; FUZ (IntAct/BioGRID) [PMID 28514442, 33961781]; GCH1 (IntAct/BioGRID) [PMID 19615732]; H2BC13 (IntAct/BioGRID) [PMID 19615732].
OSBPL9 interacts with H2BC14 (IntAct/BioGRID) [PMID 30021884]; HAUS1 (IntAct/BioGRID) [PMID 19615732]; HMGN2 (BioGRID) [PMID 35831314]; HNRNPL (BioGRID) [PMID 28611215]; HSPB1 (IntAct/BioGRID) [PMID 25277244]; IFITM1 (BioGRID) [PMID 34709727]; IGF1R (IntAct/BioGRID) [PMID 35384245]; ISCA2 (BioGRID) [PMID 33961781]; KBTBD6 (IntAct/BioGRID) [PMID 19615732]; KCNE3 (BioGRID) [PMID 33961781]; KCNK3 (IntAct) [PMID 36012204]; LAMP1 (IntAct/BioGRID) [PMID 29568061, 34079125]; LAMP2 (BioGRID) [PMID 34079125]; LAMP3 (BioGRID) [PMID 34079125]; LAMTOR1 (BioGRID) [PMID 34079125]; MYL4 (BioGRID) [PMID 33961781]; NTRK1 (BioGRID) [PMID 25921289]; NUDCD2 (BioGRID) [PMID 32665550]; NUP155 (BioGRID) [PMID 34079125]; OSBPL10 (IntAct/BioGRID) [PMID 19615732, 22906437]; OSBPL11 (IntAct/BioGRID) [PMID 19615732, 20599956, 22906437, 35271311]; PDE4DIP (BioGRID) [PMID 29162697]; POLD2 (BioGRID) [PMID 26344197]; PRKN (BioGRID) [PMID 35256949, 35509820]; PTPN1 (BioGRID) [PMID 32877691].
OSBPL9 interacts with RAB11A (IntAct/BioGRID) [PMID 29568061, 34079125, 37232246]; RAB25 (BioGRID) [PMID 37232246]; RAB35 (BioGRID) [PMID 34079125]; RAB5A (IntAct/BioGRID) [PMID 29568061, 34079125]; RAB5C (BioGRID) [PMID 34079125]; RAB7A (BioGRID) [PMID 34432599]; RAB9A (BioGRID) [PMID 34079125]; RAC2 (BioGRID) [PMID 31871319]; REEP5 (BioGRID) [PMID 34079125]; RHOD (BioGRID) [PMID 31871319]; RHOH (BioGRID) [PMID 31871319]; RHOQ (BioGRID) [PMID 31871319]; RIGI (BioGRID) [PMID 32513696]; RPN2 (BioGRID) [PMID 34079125, 36168628]; SACM1L (BioGRID) [PMID 35271311]; SAR1A (BioGRID) [PMID 35844135]; SEC61B (BioGRID) [PMID 34079125]; SEC62 (BioGRID) [PMID 34079125]; SSR1 (BioGRID) [PMID 34079125]; STX7 (BioGRID) [PMID 34079125]; TERF2 (BioGRID) [PMID 20811636]; TGOLN2 (IntAct/BioGRID) [PMID 29568061, 35696571]; TMED10 (BioGRID) [PMID 35271311]; TMPRSS2 (BioGRID) [PMID 34709727]; TMT1A (BioGRID) [PMID 34079125].
OSBPL9 interacts with TP53 (BioGRID) [PMID 32807901]; TRIM14 (BioGRID) [PMID 29053956]; TRIM67 (BioGRID) [PMID 36215168]; USP11 (IntAct/BioGRID) [PMID 19615732]; VAPA (IntAct/BioGRID) [PMID 19615732, 25681634, 26496610, 28514442, 33961781, 35271311]; VAPB (IntAct/BioGRID) [PMID 19615732, 23736259, 24885147, 26186194, 28514442, 33961781 and 2 more]; WRAP73 (IntAct/BioGRID) [PMID 19615732, 26186194, 28514442, 33961781]; ZRANB1 (BioGRID) [PMID 35944360].
OSBPL9 is in a complex with OSBPL10 (IntAct) [PMID 14681455, 36071159, 36853333]; OSBPL11 (IntAct) [PMID 14681455, 20599956, 36071159].